Phenotype: sleep
Species: Danio rerio
Database: ZFIN single-gene phenotypes, by affected structure or process
Description: Any process in which an organism enters and maintains a periodic, readily reversible state of reduced awareness and metabolic activity. Usually accompanied by physical relaxation, the onset of sleep in humans and other mammals is marked by a change in the electrical activity of the brain.
Identifier: GO:0030431
Parent terms: is a multicellular organismal process
Child terms with annotated genes: circadian sleep/wake cycle, sleep (8)
Aspect: biological process

Genes whose perturbation gives this phenotype (19):
- aanat2 (aralkylamine N-acetyltransferase 2): (decreased duration) aanat2<ct801/ct801> ZDB-PUB-150311-4; (decreased occurrence) aanat2<ct801/ct801> ZDB-PUB-190701-4
- bhlhe41 (basic helix-loop-helix family, member e41): (process quality) AB + MO1-bhlhe41 ZDB-PUB-170223-7; (decreased occurrence) AB + MO1-bhlhe41 ZDB-PUB-170223-7
- dbh (dopamine beta-hydroxylase (dopamine beta-monooxygenase)): (increased duration) dbh<ct806/ct806> ZDB-PUB-150917-6; (increased occurrence) dbh<ct806/ct806> ZDB-PUB-150917-6
- egfra (epidermal growth factor receptor a (erythroblastic leukemia viral (v-erb-b) oncogene homolog, avian)): (decreased process quality) egfra<ct870/+> ZDB-PUB-191126-6; (decreased process quality) egfra<ct870/ct870> ZDB-PUB-191126-6
- hdc (histidine decarboxylase): (behavioral quality of a process) hdc<ct836/+> ZDB-PUB-170310-5
- hrh1 (histamine receptor H1): (behavioral quality of a process) hrh1<hu3427/+> ZDB-PUB-170310-5; (behavioral quality of a process) hrh1<hu3427/hu3427> ZDB-PUB-170310-5
- hrh3 (histamine receptor H3): (behavioral quality of a process) hrh3<ct839/+> ZDB-PUB-170310-5; (behavioral quality of a process) hrh3<ct839/ct839> ZDB-PUB-170310-5
- kcna2a: (decreased occurrence) AB + MO1-kcna2a ZDB-PUB-170223-7; (process quality) AB + MO1-kcna2a ZDB-PUB-170223-7
- nmur3 (neuromedin U receptor 3): (decreased duration) nmur3<ct829/+>; ct830Tg ZDB-PUB-160219-7; (delayed) nmur3<ct829/+>; ct830Tg ZDB-PUB-160219-7; (decreased occurrence) nmur3<ct829/+>; ct830Tg ZDB-PUB-160219-7
- npvf (neuropeptide VF precursor): (decreased occurrence) npvf<ct845/ct845> (AB/TL) ZDB-PUB-171107-11
- nr3c1 (nuclear receptor subfamily 3, group C, member 1 (glucocorticoid receptor)): (light phase) nr3c1<s357/s357> ZDB-PUB-160219-7; (decreased duration) nr3c1<s357/s357>; ct830Tg/+ ZDB-PUB-160219-7; (delayed) nr3c1<s357/s357>; ct830Tg/+ ZDB-PUB-160219-7; 6 more
- nr3c2 (nuclear receptor subfamily 3, group C, member 2): (latency) nr3c2<ct867/ct867> (AB/TL) ZDB-PUB-190810-11; (decreased duration) nr3c2<ct867/ct867> (AB/TL) ZDB-PUB-190810-11
- nts (neurotensin): (increased duration) nts<biu18/biu18> ZDB-PUB-190429-8; (increased occurrence) nts<biu18/biu18> ZDB-PUB-190429-8
- prok2 (prokineticin 2): (occurrence) prok2<ct842/ct842> ZDB-PUB-170627-12
- qrfp (pyroglutamylated RFamide peptide): (decreased occurrence) qrfp<ct815/ct815> ZDB-PUB-160213-15
- slc16a2 (solute carrier family 16 member 2): (process quality) slc16a2<biu4/biu4> ZDB-PUB-140926-1
- slc18a2 (solute carrier family 18 member 2): (process quality) slc18a2<ui105/ui105> ZDB-PUB-220106-8
- tph2 (tryptophan hydroxylase 2 (tryptophan 5-monooxygenase)): (decreased occurrence) tph2<ct817/ct817> ZDB-PUB-190701-4; (process quality) tph2<ct817/ct817> ZDB-PUB-190701-4; (decreased process quality) tph2<ct817/ct817> ZDB-PUB-190701-4
- znf271 (zinc finger protein 271): (increased occurrence) AB + MO1-znf271 ZDB-PUB-190804-2

Further genes annotated to more specific terms (5):
- hcrtr2 (hypocretin receptor 2)
- ints1 (integrator complex subunit 1)
- kcnh4a (potassium voltage-gated channel subfamily H member 4a)
- npy (neuropeptide Y)
- pigq (phosphatidylinositol glycan anchor biosynthesis, class Q)
